Organism: Homo sapiens
Source: ChEA3 tissue library, muscle
Content: genes co-expressed with the factor in samples of this tissue

Co-expressed genes (299):
GATA5, NKX2-5, SMAD6, IRX4, OBSL1, RADIL, SPSB4, ZSCAN1, KNDC1, DOK4, PTH1R, GATA4, FBN2, CDH3, ATP1A1, IRX2, DIPK1B, PNMA3, WFIKKN1, TRPC3, GCK, MACROH2A2, FAM201B, GJA3, COL18A1,
REEP6, CCDC183, IRX1, COL2A1, MGAT3, BMP2, RP11-578F21.10, EMILIN2, PPP1R13B, ADGRB2, KIF26B, C1QTNF4, GAL3ST3, FGFR3, TMEM185A, ZMYM3, EXTL3, PLPPR3, GGT2P, IGSF3, SHROOM2, SLC30A3, HCN4, MAGEF1, APOE,
KLHL14, ISYNA1, ZNF219, EZR, TAFA4, PPP1R26, OGDHL, EPHB3, TMEM125, LLGL2, MYCN, ERBB2, LRFN1, HAPLN4, CENPVL3, SACK1H, FOXH1, NINL, PRKCZ, MMP15, KCNJ5, TLE6, MIR1915HG, EPOR, GGT3P,
FAM222A, TRH, ZNF48, HAND1, PLEKHG4B, SREBF2, CPSF1, TRIM24, MYL7, DNAJC6, ANKRD63, SOX12, SALL2, RTN4RL1, CLDN6, CLCNKA, DDR1, NLGN3, PDE6B, TMC6, CACFD1, JPH3, CENPVL1, RP11-141O19.1, CGNL1,
AKIRIN1, RP11-561C5.4, KLHDC8B, NAA40, LRRN4, SMO, COQ8B, ARTN, JUP, QPRT, MYH6, BMP7, PKP2, SORCS3, PCYT1B, ASPG, KCNH2, ID4, ARHGAP42, BAMBI, TBX20, DOC2GP, PAK4, FBH1, TSEN54,
SIX5, AKAP8L, RHOT2, ELFN1, CHD4, MEX3A, PCDHAC2, EFNA1, CLCNKB, RIMS3, WDR6, COL22A1, ZNF467, CDH2, TGIF2, LSR, TBX10, GATA6, VSTM2L, PPP2R1A, ISOC1, EFNB3, IRF2BPL, PFKP, RASL11B,
LPAR2, ZSCAN18, LGI2, NISCH, PTPRD, SORCS1, AJM1, PDK1, HIC2, LAPTM4B, APBB1, CERS4, FRMD4B, PALM2AKAP2, SIPA1L2, CACNB2, WDR86, PCDH7, CREM, TMEM235, UNCX, TPM1, VCAM1, CCNJL, PAQR6,
RP11-1348G14.6, MYRF, STRN4, WNT11, GPR143, PHF24, TSPAN32, CYTH2, CYFIP2, DHRS13, HACD1, DMRTC1B, TRIM28, SLC25A6, MAPK4, DLG3, TMEM163, HK1, ZNRF3, DPP3P2, MYBPC3, TMEFF1, FGF18, KCNN2, IFNL4,
LRRTM1, PBX2, LBH, CLDN19, TM7SF2, CASKIN1, TMEM141, MCRIP2P1, LIX1, ARID1A, TNNT2, IRX3, ASIC4, RBPMS2, ETV1, PCDHB15, CBX4, CMTM5, TBKBP1, MAPKBP1, NXPH2, TEAD3, RNF44, ARID3A, SERTM1,
TNRC18, NRTN, VANGL2, CCDC8, HOXB1, MYL4, LRATD2, FBXL19, BEX4, AMHR2, ZNF629, PIGQ, INTS6L, NUDT4, PATZ1, CRIP2, PLD3, HAND2, GBA2, EHMT2, EPB41L3, SNRPN, FAM131C, FIGNL2, MDK,
ISL1, PCDHAC1, AC010980.2, RNF224, KRT8P43, SH3GL3, RP11-554D14.2, NPY5R, UNC5B, PYGB, SSBP3, ZCCHC3, ZBTB12, ZC4H2, SMIM10L2A, BRAT1, MAGED2, NEBL, TLNRD1, SEPTIN5, ATXN7L3B, CXXC4, BMP5, ARMCX6, ARID3B,
SPINT2, NOD1, AC008132.14, CRACR2B, NR2F6, CELSR1, EPHA8, PSKH2, AMT, KDM4B, MEGF8, ACVR1B, SMIM1, TMEM127, TMEM200C, CADM4, CRB2, CIB2, DSP, UGT3A2, PRDM16, PTH2, RCOR2, DHX30

Transcription factor: NKX2-6 (NK2 homeobox 6)
